UBFD1
Homo sapiens, miEAA, miRTarBase mature

microRNAs (28):
hsa-miR-103a-3p hsa-miR-106b-5p hsa-miR-1249-5p hsa-miR-1343-5p hsa-miR-16-5p hsa-miR-17-5p hsa-miR-193a-3p hsa-miR-193b-3p hsa-miR-208a-5p hsa-miR-208b-5p hsa-miR-20a-5p hsa-miR-20b-5p hsa-miR-3140-3p hsa-miR-3184-5p hsa-miR-3665 hsa-miR-3936 hsa-miR-423-5p hsa-miR-503-5p hsa-miR-519d-3p hsa-miR-6081 hsa-miR-6515-5p hsa-miR-671-3p hsa-miR-6730-5p hsa-miR-6797-5p hsa-miR-6880-5p
hsa-miR-7847-3p hsa-miR-93-5p hsa-miR-939-5p
